Organism: Homo sapiens
Source: ChEA3 tissue library, adipose
Content: genes co-expressed with the factor in samples of this tissue

Co-expressed genes (300):
POC1B, ZNF451, TOPORS, YOD1, OSBPL8, ARHGAP5, RALGAPA1, ZNF644, TMOD3, TRPM7, RANBP2, BACH1, RAB3GAP2, PRR14L, TNKS2, STAG1, RBM12B, TIAM1, ZNF121, TTL, NF1, FNDC3A, SETX, POFUT4, AFF4,
RBM15, VMP1, RAB8B, HEATR1, FRS2, RIF1, FNDC3B, RLIM, CEP350, CEP57L1, EXOC8, ATXN1, POU5F2, DCAF10, TNKS, ZC3H12C, ANKAR, RB1CC1, DNTTIP2, ZNF655, GPATCH2L, ZBTB38, CHML, VPS13C, MOB1B,
JAK2, ATM, SUCO, ZNF398, ERCC6L2, ZNF484, SLC4A7, ZNF518B, FGD4, UBR5, MED13, SUV39H2, SLC2A13, OTULIN, PSME4, CEP295, NPAT, ZCCHC4, EIF2AK4, WDFY3, MDN1, PIK3C2A, ZNF638, ARHGEF12, RSPH3,
JMJD1C, N4BP2, ARFGEF1, ZNF81, EML4, SLC26A2, CC2D2A, CAMSAP2, SCAF8, KLHL9, USP53, WASHC4, MED13L, TOGARAM1, IQGAP1, PHACTR2, NCOA3, DSE, IKZF2, RNF217, DENND4C, ZDBF2, BMP2K, FNIP1, SRGAP2C,
HIPK3, NCOA2, NPEPPS, RAPGEF6, ATP11A, CPLANE1, TASOR, DCP2, NUFIP2, MINDY2, RELL1, AC010886.2, DMXL2, PUS7L, LYST, CTBS, CHD1, NAPB, CHD9, DIS3, BBX, NUP50, VCPIP1, ZBTB34, REV3L,
XRN1, AKAP9, BIRC6, ZNF85, CLTC, SPP2, ZNF548, PDS5A, ZNF292, TRIP12, TRIM13, TUT7, ICE1, TRRAP, ANKRD28, USP37, TPP2, DPY19L3, PPIP5K2, ELF1, L3MBTL4, ZNF800, DNAJC3, LTN1, SCAF11,
CPD, AC073052.1, TMEM67, IL1RAP, FMN1, PIBF1, TMEM65, NCOA7, SESN1, SPICE1, KDM5A, DIP2B, HSPBAP1, SP100, SRFBP1, POMK, STK17B, ARL5B, ATG2B, RIC1, TEX10, KCNIP4, INO80, POGK, ZBTB43,
ZZEF1, SOCS4, BLTP3B, PTPRG, ATAD2B, ZNF829, PLEKHA2, CBLB, ZZZ3, MITF, PARD3, TP53BP2, MRC1, ASCC1, VPS13A, PTAR1, MAP3K8, ATP11C, DNAJC13, TAS2R64P, ASH1L, ADAM17, BDP1, USP38, PHF20,
BRWD1, DST, AC002543.2, RP11-568G11.4, FOXO3, NUP98, UBR1, UGGT2, KIF1B, MLH3, ZNF207, PALS2, APC, BRWD3, KLHL28, ZBTB21, KIDINS220, USP9X, NOTCH2, PSMD10P1, GNAI3, FBXL4, IPMK, SUDS3, RAD17P2,
MCL1, TBL1XR1, FGF9, TATDN2P2, CAPN7, SPG11, TAF2, PDK3, RLF, ALG10B, DHX36, PRDM5, KIAA0825, MAN2A1, EPC2, MSH6, GCC2, ZBED6, MARK2P8, RP11-745A24.1, MKLN1, SMC5, ATP13A3, MTR, TPR,
G3BP1, HECTD1, BCL2L11, TCTN1, TFPI, CLASP2, SPAG9, C17orf107, DMXL1, ZNF264, ZBTB10, PARP4, ZBTB11, SLC33A1, LMBR1, SLK, BCLAF1, DOCK5, ASXL2, ACAP2, SNTB2, USP45, TMX4, FAT4, RICTOR,
ZFYVE16, CHD6, LPP, MTAP, TOR1AIP2, TASOR2, MAP3K2, DDX6, CPT1A, SPAST, GLIPR1L2, PHACTR2P1, RUNX1, PLEKHA5, PPP6R3, CDK14, PIK3C3, DDHD1, ELF2, QSER1, LAMP2, AC096921.2, IL12RB1, BLTP1, RP11-295B17.6

Transcription factor: AHR (aryl hydrocarbon receptor)
